Organism: Homo sapiens
Source: ChEA3 tissue library, adipose
Content: genes co-expressed with the factor in samples of this tissue

Co-expressed genes (300):
DCUN1D1, ADIPOR1P2, RP11-162A23.5, RPL5P22, HNRNPA3P3, RP11-349N19.2, RPL37AP1, RBMS2P1, AC104389.2, KLF1, VPS26BP1, RHOQP2, ACP4, CTD-3148I10.9, MTCO1P53, RP11-1074O12.1, AC104389.1, RP11-114M5.1, RP1-179P9.3, CTD-2349B8.1, CTD-2647E9.1, COQ10A, RP11-104C4.6, CCDC83, GYPB,
PVRIG, OLA1P2, SYN1, XKR5, TMEM107, MLLT3, ADGRG5, SPATA22, RP11-545A16.3, TMT1B, RBBP7, PMS2P4, AC006486.9, CDKN2D, GNPTAB, SIAE, FEZF2, WBP1, H2BC7, HMGN2P46, MAPK9, H2BC15, MVB12B, S1PR4, H2BC21,
LCN15, SNX29P2, NFATC2IP, PTPRCAP, GYPE, H2AC25, WDR13, LTC4S, HBD, RP11-77H9.1, ARVCF, HBG1, TBXA2R, FAAP24, H2AX, TAF1A, RP11-192H23.4, PLA2G4E, MSH5, MIOS, RP11-677N16.1, ZNF696, PUS7, HS3ST1, BORCS8-MEF2B,
HINT3, ZNF726, ZXDA, AC013474.4, SCAND3, H4C5, TRIM58, RNASE10, MAP1LC3B2, SLC25A21, VWA5B1, H3C10, ZNF75A, SCML4, HSD3BP5, MTATP8P2, H2BC8, RP11-701H24.9, ANKS4B, SP140L, ZNF383, ZNF763, RPL30P14, SRGAP2D, CCNL1,
GTF2IP7, ZIK1, TRPM6, HES7, ZNF16, ZNF473, ADAMTSL5, RP11-408P14.1, AFG2B, CTTNBP2, CAMK2G, BAIAP3, ADCY9, TIGD6, ZSCAN12, EZH2, ZC2HC1C, MPLKIP, CCDC28B, ZNF169, WDR62, GNL3, USP28, FAM131A, PALM2AKAP2,
TOP6BL, HNRNPUL2-BSCL2, DRAXIN, LIPT1, C11orf71, IL23A, RNF103, RACK1, H2BC18, NOG, PAQR4, RP11-111M22.2, GRIA4, NPHP1, AC093838.4, CCAR1, INO80B, ALKBH4, CLYBL, RP11-507K12.1, RHD, DZIP1L, DNAAF1, CTC1, DACT3,
TRIM68, RP11-1070B7.3, FZD5, AARS1P1, ABC8-43014700C16.1, AC005042.1, AC006335.10, AC006499.9, AC007322.3, AC007322.5, AC007742.3, AC008622.1, AC009121.1, LINC03052, AC010086.5, AC010141.8, AC010154.2, AC010518.3, AC011380.1, AC012363.1, AC016734.1, AC017019.1, AC018902.1, AC022210.1, AC026449.1,
AC055866.1, AC063956.1, AC063956.2, AC069157.1, AC069499.1, AC073130.2, AC087651.1, AC091304.1, AC097463.2, AC098784.1, AC104581.1, AC105009.1, AC126407.1, AC127391.3, AF196972.10, AL049872.1, AL133475.1, AL135842.1, AL138751.1, AL158839.1, AL162426.1, AL356135.1, AP000350.7, AP001506.1, AP001888.1,
BTG4P1, CDY12P, CDY13P, CDY15P, CDY19P, CDY8P, CH17-184J24.2, CH17-184J24.3, CH17-184J24.4, CH17-184J24.5, CH17-220P3.1, CH17-220P3.2, CH17-220P3.3, CH17-223I5.1, CH17-223I5.7, CLUHP2, COX6CP8, CR759815.1, CR847794.1, CT476828.1, CT476828.10, CT476828.12, CT476828.13, CT476828.14, CT476828.15,
CT476828.16, CT476828.17, CT476828.18, CT476828.19, CT476828.2, CT476828.23, CT476828.24, CT476828.25, CT476828.3, CT476828.4, CT476828.6, CT476828.7, CT476828.8, CT476828.9, CT47A10, CT47A2, CT47A3, CT47A4, CT47A5, CT47A6, CT47A8, CT47A9, CTA-125H2.3, CTD-2031P19.4, CTD-2057D4.2,
CTD-2194M22.1, CTD-2230M5.1, CTD-2526A2.6, CTD-3216D2.4, CU104787.1, DASS-23B5.2, DAZ3, DEFB105B, DEFB106B, DEFB113, DEFB117, DNAJC19P3, DNM1P30, DUX4L10, DUX4L11, DUX4L12, DUX4L14, DUX4L15, DUX4L21, DBET, FABP5P13, FCF1P9, GNG5P1, GS1-309P15.3, GU182338.2,
GU182343.7, GU182353.5, GU182354.3, GU182354.5, GU182355.5, GU182358.3, GU182360.3, HLA-N, HSFY6P, HSFY7P, HSFY8P, IGHD1-1, IGHD1-14, IGHD1-20, IGHD1-26, IGHD1-7, IGHD1OR15-1A, IGHD1OR15-1B, IGHD2-21, IGHD2OR15-2A, IGHD2OR15-2B, IGHD3-16, IGHD3-22, IGHD4-11, IGHD4-17

Transcription factor: RHOXF2B (Rhox homeobox family member 2B)
